Organism: Xenopus tropicalis
Source: Gene Ontology annotations
Aspect: molecular function
Evidence codes: IEA electronic annotation

Genes annotated directly (1):
- alkbh3 (alkB homolog 3, alpha-ketoglutarate-dependent dioxygenase): enables, IEA

GO term: mRNA N1-methyladenosine dioxygenase activity
Catalysis of the oxidative demethylation of N1-methyladenosine RNA, with concomitant decarboxylation of 2-oxoglutarate and releases oxidized methyl group on N1-methyladenosine as formaldehyde.
Identifier: GO:1990930
Parent terms: is a oxidative RNA demethylase activity
